response to magnesium ion
Homo sapiens, Harmonizome dataset GO Biological Process Annotations 2015

Any process that results in a change in state or activity of a cell or an organism (in terms of movement, secretion, enzyme production, gene expression, etc.) as a result of a magnesium ion stimulus. (Gene Ontology, GO_0032026)

Link: http://amigo.geneontology.org/amigo/term/GO:0032026
Set type: biological process

Genes (16):
- ANK3 (ankyrin 3)
- BMP6 (bone morphogenetic protein 6)
- CCND1 (cyclin D1)
- CD14 (CD14 molecule)
- CNGA3 (cyclic nucleotide gated channel subunit alpha 3)
- D2HGDH (D-2-hydroxyglutarate dehydrogenase)
- ENTPD6 (ectonucleoside triphosphate diphosphohydrolase 6)
- FBP1 (fructose-bisphosphatase 1)
- KCNA1 (potassium voltage-gated channel subfamily A member 1)
- MDM2 (MDM2 proto-oncogene)
- RYR3 (ryanodine receptor 3)
- SLC34A1 (solute carrier family 34 member 1)
- SNCA (synuclein alpha)
- SPHK1 (sphingosine kinase 1)
- THBS1 (thrombospondin 1)
- TNFRSF11B (TNF receptor superfamily member 11b)
